GO term: response to wounding
Species: Arabidopsis thaliana
Database: Gene Ontology annotations
Description: Any process that results in a change in state or activity of a cell or an organism (in terms of movement, secretion, enzyme production, gene expression, etc.) as a result of a stimulus indicating damage to the organism.
Identifier: GO:0009611
Synonyms: physiological response to wounding
Parent terms: is a response to stress
Child terms with annotated genes: jasmonic acid and ethylene-dependent systemic resistance (15); wound healing (30)
Aspect: biological process
Evidence codes: IBA biological aspect of ancestor; IDA direct assay; IEA electronic annotation; IEP expression pattern; IMP mutant phenotype; ISS sequence or structural similarity; NAS non-traceable author statement; TAS traceable author statement

Genes annotated directly (214):
- TAT3: acts upstream of or within, IEP PMID:17675405; IEP PMID:9342878
- FAMT: involved in, IEP PMID:16165084
- ATAF2: acts upstream of or within, IEP PMID:11516145; IEP PMID:16115070
- DHS1: acts upstream of or within, IEP PMID:1681544; IEP PMID:17675405
- 4CL2: acts upstream of or within, IEP PMID:10417722
- MYB3: acts upstream of or within, IEP PMID:12068110
- GAMMA-VPE (gamma vacuolar processing enzyme): involved in, IEP PMID:10417725
- COI1: acts upstream of or within, IMP PMID:16021335
- NUDT8 (nudix hydrolase homolog 8): acts upstream of or within, IEP PMID:17675405
- CAF1a: acts upstream of or within, IEP PMID:17953483
- AT1G72290 (Kunitz family trypsin and protease inhibitor protein): acts upstream of or within, IEP PMID:27625656 | involved in, IBA
- OBP2: acts upstream of or within, IEP PMID:16740150 | involved in, IEP PMID:16740150
- BAT5: acts upstream of or within, IDA PMID:19542295; IEP PMID:19542295
- OXS3: involved in, IEP PMID:22937923
- RSH1 (RELA/SPOT homolog 1): acts upstream of or within, IEP PMID:18535838
- JR1: acts upstream of or within, IEP PMID:17675405; TAS PMID:9648747
- MPK3: acts upstream of or within, IEP PMID:17953483
- AT3G53600 (C2H2-type zinc finger family protein): involved in, IEP PMID:17786451; IEP PMID:28586434
- CK1: acts upstream of or within, IEP PMID:9342878
- MBP2: acts upstream of or within, IEP PMID:17675405
- AT2G43530: involved in, IEP PMID:35251877
- OPR1: acts upstream of or within, IEP PMID:10333582
- RAP2.6: acts upstream of or within, IEP PMID:17675405
- MKK9: acts upstream of or within, IEP PMID:17953483
- PP2-A13: acts upstream of or within, IEP PMID:17953483
- SS2: acts upstream of or within, IEP PMID:16021335
- PTR3: acts upstream of or within, IEP PMID:15889294
- WAKL5: acts upstream of or within, IEP PMID:14576286
- MYC2: acts upstream of or within, IEP PMID:17675405; TAS PMID:9680973
- PTI1-4: involved in, IEP PMID:21276203
- ATAF1: acts upstream of or within, IEP PMID:11516145
- LOX1 (lipoxygenase 1): acts upstream of or within, TAS PMID:7506426
- JAR1: acts upstream of or within, IEP PMID:18247047
- AT1G66760: acts upstream of or within, IEP PMID:17675405
- AT5G44567: involved in, IEP PMID:35401621; IEA
- STZ: acts upstream of or within, IEP PMID:16258017
- AT5G44585: involved in, IEP PMID:35401621; IEA
- AT3G15356: involved in, IEP PMID:19214436
- LUH: involved in, IEP PMID:18390806
- IAR3: acts upstream of or within, IEP PMID:17675405
- MYB29: involved in, IEP PMID:18042203
- RGLG3 (Copine (Calcium-dependent phospholipid-binding protein) family): acts upstream of or within, IMP PMID:22898498
- AT1G05290: acts upstream of or within, IDA PMID:30705745
- DGK2: acts upstream of or within, IEP PMID:16081412
- AAS: acts upstream of or within, IEP PMID:17675405 | involved in, IEA
- FAR6: acts upstream of or within, IEP PMID:22189440
- SAG21: involved in, IEP PMID:21736589
- WRKY40: acts upstream of or within, IEP PMID:17953483
- SEN1: acts upstream of or within, IEP PMID:16021335
- DGL: acts upstream of or within, IEP PMID:18267087
- CYP96A4: involved in, IEP PMID:38456566
- JMT: acts upstream of or within, IEP PMID:11287667
- JAZ10: acts upstream of or within, IEP PMID:17675405; IMP PMID:17675405 | involved in, IEP PMID:35251877; IBA
- LOX6: involved in, IMP PMID:23171345
- NAC096: acts upstream of or within, IEP PMID:33742091
- JAZ5: involved in, IEP PMID:35251877; IBA
- CYP94C1: acts upstream of or within, IEP PMID:21576464
- AT2G30020: acts upstream of or within, IEP PMID:17630279; IEP PMID:17953483
- CER3: involved in, IEP PMID:38456566
- AT5G00585: involved in, IEP PMID:35401621; IEA
- BCAT4: involved in, IEP PMID:17056707
- AGC2-1: acts upstream of or within, IEP PMID:21419340 | involved in, IEP PMID:21276203
- KTI1: involved in, IEP PMID:19825555; IBA
- ASA1: acts upstream of or within, IEP PMID:1392592
- CPL1: involved in, IMP PMID:18764923
- LOX2 (lipoxygenase 2): acts upstream of or within, IEP PMID:8290626 | involved in, IEP PMID:11161062
- AT2G42490: involved in, IEP PMID:23915037
- RGLG4: acts upstream of or within, IMP PMID:22898498
- AT1G31690: involved in, IEP PMID:31862580; IEA
- RHD4: involved in, NAS PMID:12713536
- GLR3.4: involved in, IEP PMID:15864638
- AT5G56980: involved in, IEP PMID:17215350
- ORA47 (Integrase-type DNA-binding superfamily protein): acts upstream of or within, IEP PMID:17953483
- FBS1: acts upstream of or within, IEP PMID:22325883
- IAA7: acts upstream of or within, IEP PMID:16021335
- AT5G44570: involved in, IEP PMID:35401621
- OPCL1: acts upstream of or within, IEP PMID:17675405 | involved in, IEP PMID:18267944
- XTH4: involved in, IDA PMID:41612937
- AP4.3A: involved in, IEP PMID:9742960
- MEKK1: acts upstream of or within, IDA PMID:16211390
- SUT2 (sucrose transporter 2): acts upstream of or within, IEP PMID:14739351
- BT2 (BTB and TAZ domain protein 2): involved in, IEP PMID:15316289; IEP PMID:35251877
- NAC071: acts upstream of or within, IEP PMID:33742091
- WR3: acts upstream of or within, IEP PMID:9648747
- DAD1: acts upstream of or within, IEP PMID:18267087
- NSH3: acts upstream of or within, IEP PMID:21235647 | involved in, IBA
- AT5G54170: acts upstream of or within, IEP PMID:17675405
- BT4: involved in, IEP PMID:15316289
- RHL41: acts upstream of or within, IEP PMID:16183833; IMP PMID:16183833; IEP PMID:21419340
- EP3: involved in, IEP PMID:19420714
- TPS12: acts upstream of or within, IEP PMID:16297850
- MES5: acts upstream of or within, IEP PMID:17675405
- ZKT: acts upstream of or within, IEP PMID:15914918
- TYRDC (L-tyrosine decarboxylase): acts upstream of or within, IEP PMID:19450582 | involved in, IEA
- WRKY20: acts upstream of or within, IEP PMID:21193575
- CYP94B1: acts upstream of or within, IEP PMID:21576464
- FAR1: acts upstream of or within, IMP PMID:20571114 | involved in, IBA
- AT5G53750: acts upstream of or within, IEP PMID:17675405
- TPS13: acts upstream of or within, IEP PMID:16297850
- ABCG11: involved in, IDA PMID:17951461
- RAT5: acts upstream of or within, IEP PMID:16751347
- FAR5: acts upstream of or within, IEP PMID:20571114 | involved in, IBA
- CRB: involved in, IEP PMID:16633814
- AT5G07310: involved in, IDA PMID:40323783
- HPL1 (hydroperoxide lyase 1): acts upstream of or within, IEP PMID:17675405
- ATMAP4K ALPHA1: acts upstream of or within, IEP PMID:12376626
- SQE3: acts upstream of or within, IEP PMID:16021335
- 4CL1: acts upstream of or within, IEP PMID:10417722
- CHIA: acts upstream of or within, IEP PMID:19420714
- GSO1: involved in, IEP PMID:24123341
- ACS6 (1-aminocyclopropane-1-carboxylic acid (acc) synthase 6): acts upstream of or within, IEP PMID:16021335
- OEP16-1: acts upstream of or within, IEP PMID:16021335
- ATBFRUCT1: acts upstream of or within, IMP PMID:16339783
- CIPK9: acts upstream of or within, IEP PMID:17486125
- AT1G64360: involved in, IEP PMID:27462324
- AOS: acts upstream of or within, IMP PMID:10420644; IEP PMID:17675405
- AT3G43670: involved in, IEP PMID:31862580; IEA
- CYP94B3: acts upstream of or within, IEP PMID:21576464
- MYB102: acts upstream of or within, IEP PMID:12857823
- AT1G32920: acts upstream of or within, IEP PMID:17953483
- XTH7: involved in, IDA PMID:41612937
- IMD1: involved in, IEP PMID:19674406
- AT3G51440: involved in, IEP PMID:19121120
- GLYI4: involved in, IEP PMID:21213008
- LUG: involved in, IEP PMID:18390806
- RNS1: acts upstream of or within, IEP PMID:11846873
- CER1: involved in, IEP PMID:38456566
- NPR1: acts upstream of or within, IMP PMID:11891259
- AT2G26690: acts upstream of or within, IEP PMID:16021335
- CML38 (calmodulin-like 38): acts upstream of or within, IEP PMID:17953483
- PEPR1: acts upstream of or within, IEP PMID:20179141 | involved in, IEA
- LOX3: acts upstream of or within, TAS PMID:9232884 | involved in, IEP PMID:17786451; IEA
- PKT3: acts upstream of or within, NAS PMID:11891244
- AT3G17800: involved in, IEP PMID:12665302
- AT5G44565: involved in, IEP PMID:35401621; IEA
- CORI3: acts upstream of or within, IEP PMID:16021335; IEP PMID:9342878
- AIB: acts upstream of or within, IEP PMID:17675405
- CuAO1: involved in, IEP PMID:31862580
- NAC3: involved in, IEP PMID:21303842
- KCS2: acts upstream of or within, IEP PMID:18786002
- TPS04: acts upstream of or within, IEP PMID:18398052
- BSMT1 (S-adenosyl-L-methionine-dependent methyltransferases superfamily protein): acts upstream of or within, IEP PMID:14617060
- AT1G49570: involved in, IDA PMID:37882290
- PAL2: acts upstream of or within, TAS PMID:7888622
- AT2G39260 (regulator of nonsense transcripts UPF2): involved in, IMP PMID:22353561
- RBOHD: acts upstream of or within, IEP PMID:21419340
- PERK1: acts upstream of or within, ISS PMID:12374299
- RPP8: involved in, IEP PMID:20831409
- OPR2: acts upstream of or within, IEP PMID:10333582
- AT5G44568: involved in, IEP PMID:35401621
- AT1G31710: involved in, IEP PMID:23915037; IEP PMID:31862580; IEA
- LecRK-I.9: involved in, IMP PMID:24436418
- AT3G58760: involved in, IDA PMID:39923935
- TPS03: acts upstream of or within, IEP PMID:20463089 | involved in, IEP PMID:12624761; IEP PMID:17905899
- RAP2.4: acts upstream of or within, IEP PMID:21396822
- RSH2: acts upstream of or within, IEP PMID:18535838
- PKS4 (phytochrome kinase substrate 4): acts upstream of or within, IEP PMID:35622862
- VEP1: acts upstream of or within, IEP PMID:11917087
- PROPEP1 (precursor of peptide 1): acts upstream of or within, IEP PMID:16785434
- GLR3.3: involved in, IMP PMID:23969459
- NHL3 (NDR1/HIN1-like 3): involved in, IEP PMID:12059109
- EXT4: acts upstream of or within, IEP PMID:10333585
- AT4G10390: acts upstream of or within, IEP PMID:17675405
- LOX4: acts upstream of or within, TAS PMID:9232884 | involved in, IEP PMID:12609040; IEA
- GLR3.6: involved in, IMP PMID:23969459
- LBA1: involved in, IMP PMID:22353561
- AT1G19020: acts upstream of or within, IDA PMID:32582244
- SEP1: involved in, IEP PMID:10725357
- MKK3: acts upstream of or within, IMP PMID:32265268
- AT4G24350: acts upstream of or within, IEP PMID:17675405
- PAL3: acts upstream of or within, TAS PMID:7888622
- AT3G51450 (Calcium-dependent phosphotriesterase superfamily protein): involved in, IEP PMID:19121120
- PEPR2: acts upstream of or within, IEP PMID:20179141 | involved in, IEA
- AT5G44572: involved in, IEP PMID:35401621
- VSP2: acts upstream of or within, IEP PMID:16258017; IEP PMID:9747802
- LTI78: involved in, IEP PMID:22983672
- ABCC4: acts upstream of or within, IEP PMID:17953483
- ACX1: acts upstream of or within, IEP PMID:17675405
- FBR12 (Eukaryotic translation initiation factor 5A-1 (eIF-5A 1) protein): acts upstream of or within, IEP PMID:18633122
- SSL4: involved in, IEP PMID:19121120
- ACT7: acts upstream of or within, IEP PMID:8754679
- BAP1: acts upstream of or within, IEP PMID:17018034; IEP PMID:17953483
- PRB1: involved in, IEP PMID:12529537; IEP PMID:18400103
- AT5G44575 (uncharacterized protein): involved in, IEP PMID:35401621; IEA
- AT4G08170: acts upstream of or within, IEP PMID:17675405
- MEK1: acts upstream of or within, IEP PMID:9426629
- ATMPK8: acts upstream of or within, IEP PMID:21419340
- AT1G51400: acts upstream of or within, IEP PMID:12665302
- FAR4: acts upstream of or within, IMP PMID:20571114 | involved in, IBA
- AT5G11090: involved in, IEP PMID:39489485
- MPK2: acts upstream of or within, IDA PMID:32265268
- UPF3: involved in, IMP PMID:22353561
- ADC2: acts upstream of or within, IEP PMID:12428010
- RALFL33: involved in, IDA PMID:40323783
- C4H: acts upstream of or within, IMP PMID:9085570
- AT5G44574: involved in, IEP PMID:35401621
- CYS1: acts upstream of or within, IEP PMID:20526604
- AT2G34810: acts upstream of or within, IEP PMID:16021335
- ROF1: acts upstream of or within, IEP PMID:8914512
- SYD: acts upstream of or within, IEP PMID:17953483 | involved in, TAS PMID:19079584
- PAL1: acts upstream of or within, TAS PMID:7888622
- CYP79B3 (cytochrome P450, family 79, subfamily B, polypeptide 3): acts upstream of or within, IEP PMID:17675405
- TIFY10B: acts upstream of or within, IEP PMID:17675405 | involved in, IBA
- SEP2: involved in, IEP PMID:10725357
- LDOX: acts upstream of or within, IEP PMID:16021335
- AT1G72920 (Toll-Interleukin-Resistance (TIR) domain family protein): acts upstream of or within, IEP PMID:17953483
- JAZ6 (jasmonate-zim-domain protein 6): acts upstream of or within, IEP PMID:17675405 | involved in, IBA
- TPS10: acts upstream of or within, IEP PMID:16021335
- 5PTASE13 (Endonuclease/exonuclease/phosphatase family protein): acts upstream of or within, IEP PMID:15574849
- FDH: acts upstream of or within, IDA PMID:11074273
- AT1G80440: involved in, IEP PMID:35251877
- TT4: acts upstream of or within, IEP PMID:16021335
- LEA14 (Late embryogenesis abundant protein): acts upstream of or within, IEP PMID:12068110
- MYB76: involved in, IEP PMID:18042203

Genes annotated directly: involved in, IBA (20):
- AT1G17860 (Kunitz family trypsin and protease inhibitor protein)
- AT1G73325 (Kunitz family trypsin and protease inhibitor protein)
- AT3G04320 (Kunitz family trypsin and protease inhibitor protein)
- AT3G04330 (Kunitz family trypsin and protease inhibitor protein)
- AT3G22275 (jasmonate ZIM-domain protein)
- AT4G14720 (TIFY domain/Divergent CCT motif family protein)
- DR4 (drought-repressed 4)
- FAR7 (fatty acid reductase 7)
- FAR8 (fatty acid reductase 8)
- JAZ1 (jasmonate-zim-domain protein 1)
- JAZ11 (jasmonate-zim-domain protein 11)
- JAZ12 (jasmonate-zim-domain protein 12)
- JAZ3 (jasmonate-zim-domain protein 3)
- JAZ4 (jasmonate-zim-domain protein 4)
- JAZ7 (jasmonate-zim-domain protein 7)
- JAZ8 (jasmonate-zim-domain protein 8)
- NSH4 (Inosine-uridine preferring nucleoside hydrolase family protein)
- PPD1
- TIFY7 (TIFY domain/Divergent CCT motif family protein)
- TIFY8 (TIFY domain protein 8)

Genes annotated directly: involved in, IEA (13):
AT2G38870 AT5G44582 AT3G50020 UPI RR10 AT5G43570 At1g31672 AT4G12290 AT5G45277 RR12 AT3G46860 AT2G38900 AT5G44563

Shown not to apply (6):
- 4CL3 (4-coumarate:CoA ligase 3): involved in, IEP PMID:10417722
- AT1G20500 (AMP-dependent synthetase and ligase family protein): involved in, IEP PMID:18267944
- AT4G05160 (AMP-dependent synthetase and ligase family protein): involved in, IEP PMID:18267944
- AT5G63380 (AMP-dependent synthetase and ligase family protein): involved in, IEP PMID:18267944
- CuAO1 : involved in, IEP PMID:23915037
- DSPTP1 (dual specificity protein phosphatase 1): involved in, NAS PMID:10036776

Further genes annotated to more specific terms (40):
- AIL5 (AINTEGUMENTA-like 5)
- AIL6 (AINTEGUMENTA-like 6)
- AIL7 (AINTEGUMENTA-like 7)
- ALF4 (aberrant root formation protein)
- ARF19 (auxin response factor 19)
- ASL15 (Lateral organ boundaries (LOB) domain family protein)
- AT1G44830 (Integrase-type DNA-binding superfamily protein)
- AT3G01310 (Phosphoglycerate mutase-like family protein)
- AT3G14840 (Leucine-rich repeat transmembrane protein kinase)
- AT3G54150 (S-adenosyl-L-methionine-dependent methyltransferases superfamily protein)
- AT5G56960 (basic helix-loop-helix (bHLH) DNA-binding family protein)
- ATXR2 (histone-lysine N-methyltransferase ATXR2)
- CLF (SET domain-containing protein)
- CPR5 (CPR5 protein)
- EIN2 (NRAMP metal ion transporter family protein)
- ETR1 (Signal transduction histidine kinase, hybrid-type, ethylene sensor)
- GLIP1 (GDSL lipase 1)
- HD1 (histone deacetylase 1)
- IGMT2 (O-methyltransferase family protein)
- IGMT3 (O-methyltransferase family protein)
- JMJD5 (2-oxoglutarate (2OG) and Fe(II)-dependent oxygenase superfamily protein)
- LBD16 (lateral organ boundaries-domain 16)
- LBD18 (LOB domain-containing protein 18)
- LBD29 (lateral organ boundaries-domain 29)
- MPK4 (MAP kinase 4)
- NPH4 (Transcriptional factor B3 family protein / auxin-responsive factor AUX/IAA-like protein)
- ORA59 (octadecanoid-responsive AP2/ERF 59)
- PAT1 (GRAS family transcription factor)
- PDF1.2 (plant defensin 1.2)
- PIL1 (phytochrome interacting factor 3-like 1)
- PME2 (pectin methylesterase 2)
- PP2-A5 (phloem protein 2 A5)
- RID2 (S-adenosyl-L-methionine-dependent methyltransferases superfamily protein)
- RR1 (response regulator 1)
- SOT16 (sulfotransferase 16)
- SWN (SET domain-containing protein)
- SYTA (synaptotagmin A)
- VND1 (vascular related NAC-domain protein 1)
- WOX13 (WUSCHEL related homeobox 13)
- WRKY23 (WRKY DNA-binding protein 23)
